Ethylmalonic aciduria
Homo sapiens, DisGeNET, all sources

UMLS: C1865353
Class: Finding

Score 0.1 to 0.3 (6):
ACADS ETFA ETFB ETFDH POLG ETHE1
